Organism: Rattus norvegicus
Source: Alliance of Genome Resources disease annotations
Evidence codes: IEA electronic annotation

Associated genes (1):
- Ceacam16 (CEA cell adhesion molecule 16, tectorial membrane component): implicated via orthology, IEA based on CEACAM16 (Hsa)

Disease: autosomal recessive nonsyndromic deafness 113
An autosomal recessive nonsyndromic deafness characterized by postlingual progressive hearing impairment that has material basis in homozygous or compound heterozygous mutation in the CEACAM16 gene on chromosome 19q13.
Identifier: DOID:0111636
Synonyms: autosomal recessive deafness 113; DFNB113; Hhearing loss, autosomal recessive 113
Parent terms: is a autosomal recessive nonsyndromic deafness
